# MSaapaa

Organism: Caenorhabditis elegans
Source: WormBase anatomy annotations

embryonic cell

Genes expressed here (5):
- egl-18 (Putative transcription factor egl-18): WBPaper00004833
- elt-6 (Transcription factor elt-6): WBPaper00004833
- hlh-2 (Helix-loop-helix protein hlh-2): WBPaper00002826
- med-1 (GATA-type domain-containing protein): WBPaper00004636
- pha-4 (Defective pharyngeal development protein 4): WBPaper00031983

Genes expressed here: WBPaper00040986 (20):
B0310.2 ceh-16 ceh-21 ceh-36 ceh-41 dhhc-10 dmd-4 eef-1A.1 egl-27 glp-1 lin-26 nfyb-1 nhr-49 pbrm-1 R144.3 saeg-2 sdz-28 sup-37 swsn-7 unc-130

Identifier: WBbt:0005902
Parent terms: is a embryonic cell
